Transcription factor: Hmga1 (high mobility group AT-hook 1)
Species: Mus musculus
Database: TFLink, small- and large-scale evidence

Targets (4):
Brca1, Insr, Rag2, Rbp4
